retinitis pigmentosa 90
Homo sapiens, Rat Genome Database disease ontology annotations

A retinitis pigmentosa characterized by onset in the first decade of life of night blindness that has material basis in homozygous or compound heterozygous mutation in the IDH3A gene on chromosome 15q25.1.

Identifier: DOID:0112147
Synonyms: IDH3A-RELATED CONDITION; RP90
Parent terms: is a autosomal recessive disease; is a retinitis pigmentosa
Evidence codes: IAGP association of genotype and phenotype

Genes annotated directly (1):
- IDH3A (isocitrate dehydrogenase (NAD(+)) 3 catalytic subunit alpha): IAGP from ClinVar; IAGP from OMIM; IAGP from ClinVar PMID:25741868; 2 more
